microRNA set: kinase activity (GO:0016301)
Species: Homo sapiens
Database: miEAA, GO Annotations indirect mature

microRNAs (1058):
hsa-miR-615-3p, hsa-miR-216b-5p, hsa-miR-4680-3p, hsa-miR-7109-3p, hsa-miR-200b-3p, hsa-miR-4320, hsa-miR-4533, hsa-miR-6875-5p, hsa-miR-1225-3p, hsa-miR-1253, hsa-miR-548ar-3p, hsa-miR-3182, hsa-miR-30c-5p, hsa-miR-6875-3p, hsa-miR-1286, hsa-miR-6858-3p, hsa-miR-548ai, hsa-miR-1185-5p, hsa-miR-3652, hsa-let-7g-5p, hsa-miR-892c-5p, hsa-miR-523-5p, hsa-miR-378a-3p, hsa-miR-1468-3p, hsa-miR-106b-5p,
hsa-miR-6787-5p, hsa-miR-6817-3p, hsa-miR-20b-5p, hsa-miR-195-5p, hsa-miR-125b-1-3p, hsa-miR-6798-5p, hsa-miR-33a-3p, hsa-miR-4703-3p, hsa-miR-6856-3p, hsa-miR-3926, hsa-miR-5001-3p, hsa-miR-4311, hsa-miR-5586-5p, hsa-miR-6870-5p, hsa-miR-4676-3p, hsa-miR-19a-3p, hsa-let-7e-5p, hsa-miR-4489, hsa-miR-6884-5p, hsa-miR-519c-3p, hsa-miR-3622b-5p, hsa-miR-659-3p, hsa-miR-133a-3p, hsa-miR-6716-5p, hsa-miR-4643,
hsa-miR-5004-5p, hsa-miR-10a-3p, hsa-miR-1468-5p, hsa-miR-1294, hsa-miR-3191-5p, hsa-miR-3190-3p, hsa-miR-588, hsa-miR-3677-5p, hsa-miR-513c-3p, hsa-miR-6790-3p, hsa-miR-4731-5p, hsa-miR-219b-3p, hsa-miR-5691, hsa-miR-4697-5p, hsa-miR-6880-5p, hsa-miR-1229-3p, hsa-miR-135a-5p, hsa-miR-130b-3p, hsa-miR-374b-3p, hsa-miR-3132, hsa-miR-1224-5p, hsa-miR-6887-5p, hsa-miR-372-3p, hsa-miR-548x-3p, hsa-let-7d-5p,
hsa-miR-146b-5p, hsa-miR-520h, hsa-miR-4295, hsa-miR-7158-5p, hsa-miR-126-3p, hsa-miR-4795-5p, hsa-miR-18b-5p, hsa-miR-1255a, hsa-miR-515-5p, hsa-miR-29a-5p, hsa-miR-1290, hsa-miR-548ba, hsa-miR-337-3p, hsa-miR-320a-3p, hsa-miR-516b-5p, hsa-miR-342-3p, hsa-miR-6742-3p, hsa-miR-425-5p, hsa-miR-128-2-5p, hsa-miR-32-5p, hsa-miR-6516-5p, hsa-miR-6800-3p, hsa-miR-383-3p, hsa-miR-4525, hsa-miR-6815-5p,
hsa-miR-4308, hsa-miR-548v, hsa-miR-548c-3p, hsa-miR-4724-5p, hsa-miR-505-5p, hsa-miR-6724-5p, hsa-miR-23b-5p, hsa-miR-4801, hsa-miR-186-3p, hsa-miR-4447, hsa-miR-3675-3p, hsa-miR-1184, hsa-miR-373-3p, hsa-miR-556-3p, hsa-miR-8080, hsa-miR-5703, hsa-miR-4776-3p, hsa-miR-4468, hsa-miR-5689, hsa-miR-935, hsa-miR-129-1-3p, hsa-miR-30c-1-3p, hsa-miR-6771-3p, hsa-miR-212-3p, hsa-miR-4728-5p,
hsa-miR-6849-3p, hsa-miR-548as-3p, hsa-miR-4652-3p, hsa-miR-30d-5p, hsa-miR-3162-3p, hsa-let-7c-5p, hsa-miR-127-3p, hsa-miR-876-5p, hsa-miR-3191-3p, hsa-miR-20a-5p, hsa-miR-17-3p, hsa-miR-4743-3p, hsa-miR-21-5p, hsa-miR-939-3p, hsa-miR-106a-5p, hsa-miR-518c-5p, hsa-miR-302c-3p, hsa-miR-4430, hsa-miR-4488, hsa-miR-5582-3p, hsa-miR-142-3p, hsa-miR-153-3p, hsa-miR-3689e, hsa-miR-574-5p, hsa-miR-4292,
hsa-miR-4753-5p, hsa-miR-7155-5p, hsa-miR-4695-3p, hsa-miR-505-3p, hsa-miR-4514, hsa-miR-452-5p, hsa-miR-5186, hsa-miR-6074, hsa-miR-655-5p, hsa-miR-483-5p, hsa-miR-3190-5p, hsa-miR-187-5p, hsa-miR-6885-5p, hsa-miR-1207-5p, hsa-miR-185-5p, hsa-miR-424-5p, hsa-miR-6802-5p, hsa-miR-301a-3p, hsa-miR-1265, hsa-miR-15a-5p, hsa-miR-6847-5p, hsa-miR-409-3p, hsa-miR-4747-5p, hsa-miR-204-5p, hsa-miR-184,
hsa-miR-122b-5p, hsa-miR-193b-3p, hsa-miR-4755-5p, hsa-miR-455-3p, hsa-miR-6732-5p, hsa-miR-3613-3p, hsa-miR-5683, hsa-miR-24-3p, hsa-miR-4662a-5p, hsa-miR-3908, hsa-miR-1825, hsa-miR-4661-3p, hsa-miR-181b-5p, hsa-miR-580-3p, hsa-miR-1275, hsa-miR-3074-5p, hsa-miR-4259, hsa-miR-744-5p, hsa-miR-136-5p, hsa-miR-6778-5p, hsa-miR-224-5p, hsa-miR-206, hsa-miR-4753-3p, hsa-miR-143-5p, hsa-miR-7847-3p,
hsa-miR-302d-3p, hsa-miR-4707-3p, hsa-miR-6507-5p, hsa-miR-485-5p, hsa-miR-556-5p, hsa-miR-6765-3p, hsa-miR-8052, hsa-miR-6727-3p, hsa-miR-331-3p, hsa-miR-223-5p, hsa-miR-8065, hsa-miR-550b-3p, hsa-miR-7162-3p, hsa-miR-599, hsa-miR-8085, hsa-miR-6511a-5p, hsa-miR-4779, hsa-miR-6787-3p, hsa-miR-5000-5p, hsa-miR-676-5p, hsa-miR-875-3p, hsa-miR-5583-3p, hsa-miR-548ay-3p, hsa-miR-5197-3p, hsa-miR-3689a-5p,
hsa-miR-7114-5p, hsa-miR-188-3p, hsa-miR-6764-3p, hsa-miR-6821-3p, hsa-miR-4282, hsa-miR-8485, hsa-miR-526b-3p, hsa-miR-6770-5p, hsa-miR-6756-5p, hsa-miR-3178, hsa-miR-4789-3p, hsa-miR-2110, hsa-miR-409-5p, hsa-miR-520e-3p, hsa-miR-522-5p, hsa-let-7c-3p, hsa-miR-5006-3p, hsa-miR-2053, hsa-miR-6512-3p, hsa-miR-1285-3p, hsa-miR-4799-5p, hsa-miR-2117, hsa-miR-4275, hsa-miR-4310, hsa-miR-4534,
hsa-miR-378c, hsa-miR-4682, hsa-miR-4999-5p, hsa-miR-548at-5p, hsa-miR-98-5p, hsa-miR-6783-3p, hsa-miR-181a-5p, hsa-miR-646, hsa-miR-423-5p, hsa-miR-561-3p, hsa-miR-135b-5p, hsa-miR-181c-5p, hsa-miR-5787, hsa-miR-26a-2-3p, hsa-miR-920, hsa-miR-519a-5p, hsa-miR-4330, hsa-miR-518f-5p, hsa-miR-216a-3p, hsa-miR-504-5p, hsa-miR-1185-1-3p, hsa-miR-6832-5p, hsa-miR-144-5p, hsa-miR-215-3p, hsa-miR-4803,
hsa-miR-411-5p, hsa-miR-8068, hsa-miR-6872-3p, hsa-miR-124-5p, hsa-miR-3184-5p, hsa-miR-200c-3p, hsa-miR-3137, hsa-miR-8077, hsa-miR-302b-5p, hsa-miR-371a-5p, hsa-miR-7160-5p, hsa-miR-378g, hsa-miR-4772-3p, hsa-miR-877-5p, hsa-miR-3975, hsa-miR-18a-5p, hsa-miR-4319, hsa-miR-124-3p, hsa-miR-4649-3p, hsa-miR-6808-5p, hsa-miR-1276, hsa-miR-29b-2-5p, hsa-miR-3157-5p, hsa-miR-139-5p, hsa-miR-30e-5p,
hsa-miR-6826-5p, hsa-miR-4478, hsa-miR-3621, hsa-miR-146b-3p, hsa-miR-367-5p, hsa-miR-4673, hsa-miR-1260a, hsa-miR-4433a-3p, hsa-miR-3133, hsa-miR-5009-3p, hsa-miR-4757-3p, hsa-miR-378h, hsa-miR-548aj-5p, hsa-miR-4763-3p, hsa-miR-548aw, hsa-miR-196b-5p, hsa-miR-4645-5p, hsa-miR-429, hsa-miR-6809-3p, hsa-miR-3925-3p, hsa-miR-4716-5p, hsa-miR-548az-3p, hsa-miR-590-3p, hsa-miR-4796-5p, hsa-miR-4418,
hsa-miR-96-5p, hsa-miR-760, hsa-miR-19b-3p, hsa-let-7b-5p, hsa-miR-26a-5p, hsa-miR-2276-3p, hsa-miR-372-5p, hsa-miR-149-3p, hsa-miR-363-3p, hsa-miR-4287, hsa-miR-423-3p, hsa-miR-518e-5p, hsa-miR-4769-3p, hsa-miR-221-5p, hsa-miR-5011-3p, hsa-miR-5585-5p, hsa-miR-3605-5p, hsa-miR-130b-5p, hsa-miR-4505, hsa-miR-6890-3p, hsa-miR-3202, hsa-miR-526a-5p, hsa-miR-3615, hsa-miR-5189-5p, hsa-miR-4714-5p,
hsa-miR-3129-3p, hsa-miR-6866-3p, hsa-miR-3622b-3p, hsa-miR-6837-3p, hsa-miR-4438, hsa-miR-329-3p, hsa-miR-6827-5p, hsa-miR-548g-3p, hsa-miR-4735-3p, hsa-miR-1226-3p, hsa-miR-512-3p, hsa-miR-422a, hsa-miR-8057, hsa-miR-8071, hsa-miR-3617-5p, hsa-miR-2467-5p, hsa-miR-582-3p, hsa-miR-144-3p, hsa-miR-92a-2-5p, hsa-miR-7106-3p, hsa-miR-1-3p, hsa-miR-4725-3p, hsa-miR-4736, hsa-miR-365b-3p, hsa-miR-6865-5p,
hsa-miR-501-5p, hsa-miR-4516, hsa-miR-6894-3p, hsa-miR-548e-3p, hsa-let-7f-5p, hsa-miR-4257, hsa-miR-488-5p, hsa-miR-1251-3p, hsa-miR-128-1-5p, hsa-miR-4500, hsa-miR-3978, hsa-miR-6846-5p, hsa-miR-98-3p, hsa-let-7a-3p, hsa-miR-328-3p, hsa-miR-454-3p, hsa-miR-4797-3p, hsa-miR-1284, hsa-miR-125a-5p, hsa-miR-6853-3p, hsa-miR-548am-3p, hsa-miR-605-3p, hsa-miR-552-5p, hsa-miR-346, hsa-miR-340-5p,
hsa-miR-148a-3p, hsa-miR-192-5p, hsa-miR-1537-5p, hsa-miR-149-5p, hsa-miR-4446-5p, hsa-miR-1183, hsa-miR-6507-3p, hsa-miR-3689f, hsa-miR-6128, hsa-miR-641, hsa-miR-4325, hsa-miR-148b-3p, hsa-miR-99b-3p, hsa-miR-548f-3p, hsa-miR-302a-5p, hsa-miR-330-5p, hsa-miR-1304-5p, hsa-miR-4635, hsa-miR-6768-5p, hsa-miR-4258, hsa-miR-1233-5p, hsa-miR-525-5p, hsa-miR-3913-5p, hsa-miR-548x-5p, hsa-miR-3126-5p,
hsa-miR-4686, hsa-miR-4701-3p, hsa-miR-302c-5p, hsa-miR-6888-5p, hsa-miR-5693, hsa-miR-548ax, hsa-miR-497-5p, hsa-miR-5091, hsa-miR-221-3p, hsa-miR-365a-5p, hsa-miR-520c-5p, hsa-miR-382-3p, hsa-miR-378a-5p, hsa-miR-3674, hsa-miR-6892-5p, hsa-miR-6504-3p, hsa-miR-4795-3p, hsa-miR-369-3p, hsa-miR-4436b-5p, hsa-miR-6726-5p, hsa-miR-6833-3p, hsa-miR-548h-3p, hsa-miR-6090, hsa-miR-6501-5p, hsa-miR-138-1-3p,
hsa-miR-103a-3p, hsa-miR-4684-5p, hsa-miR-6780b-5p, hsa-miR-548t-5p, hsa-miR-326, hsa-miR-4787-5p, hsa-miR-1248, hsa-miR-3667-3p, hsa-miR-1205, hsa-miR-6792-5p, hsa-miR-4464, hsa-miR-6731-5p, hsa-miR-7703, hsa-miR-5584-3p, hsa-miR-542-5p, hsa-miR-4255, hsa-miR-363-5p, hsa-miR-2278, hsa-miR-548ag, hsa-miR-5692c, hsa-miR-1343-3p, hsa-miR-7160-3p, hsa-miR-6722-3p, hsa-miR-7113-5p, hsa-miR-4782-5p,
hsa-miR-4639-3p, hsa-miR-370-3p, hsa-miR-4278, hsa-miR-4492, hsa-miR-6864-3p, hsa-miR-764, hsa-miR-1915-3p, hsa-miR-433-3p, hsa-let-7i-5p, hsa-miR-5581-3p, hsa-miR-582-5p, hsa-miR-378b, hsa-miR-4465, hsa-miR-5007-5p, hsa-miR-3199, hsa-miR-27b-5p, hsa-miR-3934-5p, hsa-miR-8078, hsa-miR-3679-5p, hsa-miR-3065-3p, hsa-miR-6845-3p, hsa-miR-203a-3p, hsa-miR-665, hsa-miR-7109-5p, hsa-miR-302b-3p,
hsa-miR-1255b-5p, hsa-miR-125a-3p, hsa-miR-5001-5p, hsa-miR-1229-5p, hsa-miR-3135b, hsa-miR-4742-3p, hsa-miR-7851-3p, hsa-miR-6740-3p, hsa-miR-548s, hsa-miR-3689b-5p, hsa-miR-4665-5p, hsa-miR-4437, hsa-miR-3941, hsa-miR-3614-5p, hsa-miR-92a-1-5p, hsa-miR-297, hsa-miR-93-5p, hsa-miR-1289, hsa-miR-4423-5p, hsa-miR-4733-3p, hsa-miR-211-5p, hsa-miR-7152-5p, hsa-miR-6073, hsa-miR-6503-3p, hsa-miR-5698,
hsa-miR-3145-3p, hsa-miR-4740-3p, hsa-miR-940, hsa-miR-218-5p, hsa-miR-3188, hsa-miR-6764-5p, hsa-miR-5196-3p, hsa-miR-647, hsa-miR-3658, hsa-miR-4773, hsa-miR-4699-5p, hsa-miR-3929, hsa-miR-223-3p, hsa-miR-4469, hsa-miR-520b-3p, hsa-miR-519c-5p, hsa-let-7b-3p, hsa-miR-1185-2-3p, hsa-miR-1976, hsa-miR-4670-3p, hsa-miR-520g-3p, hsa-miR-2392, hsa-miR-4768-3p, hsa-miR-519a-3p, hsa-miR-6891-5p,
hsa-miR-182-5p, hsa-miR-6769a-5p, hsa-miR-873-5p, hsa-miR-3148, hsa-miR-6873-3p, hsa-miR-23a-3p, hsa-miR-103a-2-5p, hsa-miR-3909, hsa-miR-6765-5p, hsa-miR-564, hsa-miR-567, hsa-miR-6856-5p, hsa-miR-578, hsa-miR-6825-5p, hsa-miR-4720-5p, hsa-miR-7977, hsa-miR-628-5p, hsa-miR-129-5p, hsa-miR-130a-3p, hsa-miR-106a-3p, hsa-miR-2681-5p, hsa-miR-548ah-3p, hsa-miR-4690-5p, hsa-miR-4789-5p, hsa-miR-361-5p,
hsa-miR-642b-3p, hsa-miR-4327, hsa-miR-4318, hsa-miR-328-5p, hsa-miR-2355-5p, hsa-miR-583, hsa-miR-6842-3p, hsa-miR-1234-3p, hsa-miR-371b-5p, hsa-miR-16-5p, hsa-miR-10b-5p, hsa-miR-146a-5p, hsa-miR-6721-5p, hsa-miR-4796-3p, hsa-miR-185-3p, hsa-miR-3683, hsa-miR-4750-3p, hsa-miR-211-3p, hsa-miR-4734, hsa-miR-4689, hsa-miR-603, hsa-miR-3664-5p, hsa-miR-6809-5p, hsa-miR-3672, hsa-miR-625-3p,
hsa-miR-26a-1-3p, hsa-miR-4668-5p, hsa-miR-4709-3p, hsa-miR-6499-3p, hsa-miR-6756-3p, hsa-miR-1267, hsa-miR-942-3p, hsa-miR-3158-5p, hsa-miR-4498, hsa-miR-4701-5p, hsa-miR-509-5p, hsa-miR-6795-5p, hsa-miR-7706, hsa-miR-654-3p, hsa-miR-6783-5p, hsa-miR-6807-5p, hsa-miR-92a-3p, hsa-miR-6794-3p, hsa-miR-504-3p, hsa-miR-640, hsa-miR-4763-5p, hsa-miR-4695-5p, hsa-miR-100-3p, hsa-miR-586, hsa-miR-4692,
hsa-miR-6745, hsa-miR-193b-5p, hsa-miR-4768-5p, hsa-miR-1249-5p, hsa-miR-186-5p, hsa-miR-335-5p, hsa-miR-449b-3p, hsa-miR-542-3p, hsa-miR-8073, hsa-miR-498-5p, hsa-miR-3609, hsa-miR-6878-5p, hsa-miR-8063, hsa-miR-6083, hsa-miR-218-1-3p, hsa-miR-27a-5p, hsa-miR-197-3p, hsa-miR-548j-3p, hsa-miR-1911-3p, hsa-miR-573, hsa-miR-34b-3p, hsa-miR-520c-3p, hsa-miR-518d-5p, hsa-miR-6734-3p, hsa-miR-4305,
hsa-miR-1293, hsa-miR-384, hsa-miR-4685-3p, hsa-miR-4264, hsa-miR-548b-3p, hsa-miR-7854-3p, hsa-miR-22-5p, hsa-miR-7113-3p, hsa-miR-1273c, hsa-miR-663a, hsa-miR-6791-5p, hsa-miR-518a-5p, hsa-miR-520d-3p, hsa-miR-5584-5p, hsa-miR-3175, hsa-miR-3127-3p, hsa-miR-5088-3p, hsa-miR-6868-3p, hsa-miR-518e-3p, hsa-miR-199b-5p, hsa-miR-133b, hsa-miR-1233-3p, hsa-miR-6720-5p, hsa-miR-3169, hsa-miR-6736-5p,
hsa-miR-4434, hsa-miR-3177-5p, hsa-miR-30c-2-3p, hsa-miR-6867-3p, hsa-miR-3679-3p, hsa-miR-942-5p, hsa-miR-10b-3p, hsa-miR-105-5p, hsa-miR-642a-3p, hsa-miR-1297, hsa-miR-6124, hsa-miR-25-5p, hsa-miR-612, hsa-miR-3671, hsa-miR-1206, hsa-miR-4524a-5p, hsa-miR-5692a, hsa-miR-1910-5p, hsa-miR-25-3p, hsa-miR-34a-5p, hsa-miR-4306, hsa-miR-5196-5p, hsa-miR-6884-3p, hsa-let-7f-1-3p, hsa-miR-4486,
hsa-miR-548d-3p, hsa-miR-601, hsa-miR-766-5p, hsa-miR-4799-3p, hsa-miR-4424, hsa-miR-4793-5p, hsa-miR-5585-3p, hsa-miR-766-3p, hsa-miR-5587-5p, hsa-miR-5697, hsa-miR-22-3p, hsa-miR-762, hsa-miR-4530, hsa-miR-26b-5p, hsa-miR-92b-5p, hsa-miR-607, hsa-miR-1252-3p, hsa-miR-410-3p, hsa-miR-193a-5p, hsa-miR-378d, hsa-miR-6769b-5p, hsa-miR-188-5p, hsa-miR-6746-5p, hsa-miR-4256, hsa-miR-7704,
hsa-miR-6832-3p, hsa-miR-378e, hsa-miR-365b-5p, hsa-miR-514a-5p, hsa-miR-20b-3p, hsa-miR-6773-5p, hsa-miR-6743-5p, hsa-miR-302a-3p, hsa-miR-7156-3p, hsa-miR-191-5p, hsa-miR-17-5p, hsa-miR-205-5p, hsa-miR-3681-3p, hsa-miR-3163, hsa-miR-6768-3p, hsa-miR-490-3p, hsa-miR-3622a-3p, hsa-miR-7106-5p, hsa-miR-4723-5p, hsa-miR-519b-5p, hsa-miR-5089-5p, hsa-miR-6893-5p, hsa-miR-495-3p, hsa-miR-4472, hsa-miR-4716-3p,
hsa-miR-493-3p, hsa-miR-520a-3p, hsa-miR-6515-5p, hsa-miR-5588-5p, hsa-miR-128-3p, hsa-miR-4764-3p, hsa-miR-570-5p, hsa-miR-3665, hsa-miR-892c-3p, hsa-miR-1910-3p, hsa-miR-7157-5p, hsa-miR-150-5p, hsa-miR-302d-5p, hsa-miR-302e, hsa-miR-6789-3p, hsa-miR-548a-3p, hsa-miR-152-3p, hsa-miR-519b-3p, hsa-miR-548ac, hsa-miR-5590-3p, hsa-miR-3165, hsa-miR-100-5p, hsa-miR-548az-5p, hsa-miR-6736-3p, hsa-miR-592,
hsa-miR-605-5p, hsa-miR-4644, hsa-miR-5011-5p, hsa-miR-6758-5p, hsa-miR-365a-3p, hsa-miR-132-3p, hsa-miR-6788-5p, hsa-miR-552-3p, hsa-miR-5706, hsa-miR-6830-5p, hsa-miR-539-5p, hsa-miR-548aa, hsa-miR-339-5p, hsa-miR-31-5p, hsa-miR-27a-3p, hsa-miR-5087, hsa-miR-637, hsa-miR-3646, hsa-miR-6766-5p, hsa-miR-3161, hsa-miR-3122, hsa-miR-7845-5p, hsa-miR-3910, hsa-miR-6876-5p, hsa-miR-616-5p,
hsa-miR-199a-5p, hsa-miR-596, hsa-miR-548bb-3p, hsa-miR-362-3p, hsa-miR-3194-3p, hsa-miR-1304-3p, hsa-miR-6894-5p, hsa-miR-548aj-3p, hsa-miR-7856-5p, hsa-miR-302f, hsa-miR-510-5p, hsa-miR-500a-3p, hsa-miR-3167, hsa-miR-142-5p, hsa-miR-1301-3p, hsa-miR-1909-3p, hsa-miR-6838-5p, hsa-miR-548ae-3p, hsa-miR-513a-3p, hsa-miR-5688, hsa-miR-548aq-3p, hsa-miR-511-3p, hsa-miR-4271, hsa-miR-1277-5p, hsa-miR-486-3p,
hsa-miR-765, hsa-miR-5579-5p, hsa-miR-375-3p, hsa-miR-1244, hsa-miR-202-3p, hsa-miR-301b-3p, hsa-miR-5685, hsa-miR-298, hsa-miR-202-5p, hsa-miR-6500-3p, hsa-miR-1237-3p, hsa-miR-5190, hsa-miR-4698, hsa-miR-6860, hsa-miR-4777-5p, hsa-miR-509-3-5p, hsa-miR-1303, hsa-miR-1197, hsa-miR-4762-5p, hsa-miR-520f-3p, hsa-miR-6893-3p, hsa-miR-5690, hsa-miR-101-3p, hsa-miR-222-3p, hsa-miR-143-3p,
hsa-miR-27b-3p, hsa-miR-6883-5p, hsa-miR-16-1-3p, hsa-miR-6747-3p, hsa-miR-378f, hsa-miR-618, hsa-miR-6785-5p, hsa-miR-744-3p, hsa-miR-30b-5p, hsa-miR-93-3p, hsa-miR-301a-5p, hsa-miR-5583-5p, hsa-miR-3678-3p, hsa-miR-4284, hsa-miR-3685, hsa-miR-219a-2-3p, hsa-miR-4688, hsa-miR-6805-3p, hsa-miR-99a-5p, hsa-miR-4659a-3p, hsa-miR-99b-5p, hsa-miR-6879-3p, hsa-miR-3664-3p, hsa-miR-500a-5p, hsa-miR-5580-3p,
hsa-miR-4786-5p, hsa-miR-4638-3p, hsa-miR-466, hsa-miR-377-3p, hsa-miR-4524b-5p, hsa-miR-15b-5p, hsa-miR-1237-5p, hsa-miR-4300, hsa-miR-5589-5p, hsa-miR-1292-5p, hsa-miR-4700-5p, hsa-miR-6717-5p, hsa-miR-769-5p, hsa-miR-23a-5p, hsa-miR-1266-3p, hsa-miR-8059, hsa-miR-4722-5p, hsa-miR-509-3p, hsa-miR-527, hsa-miR-7844-5p, hsa-miR-619-5p, hsa-miR-7110-3p, hsa-miR-6852-3p, hsa-miR-891a-3p, hsa-miR-450a-1-3p,
hsa-miR-215-5p, hsa-miR-708-5p, hsa-miR-4679, hsa-miR-890, hsa-miR-597-5p, hsa-miR-10a-5p, hsa-miR-5047, hsa-miR-6744-5p, hsa-miR-373-5p, hsa-miR-5687, hsa-miR-652-3p, hsa-miR-139-3p, hsa-miR-496, hsa-miR-9-5p, hsa-miR-4316, hsa-miR-6513-5p, hsa-miR-544b, hsa-miR-548ao-5p, hsa-miR-4475, hsa-miR-7151-3p, hsa-miR-122-5p, hsa-miR-183-5p, hsa-miR-181d-5p, hsa-miR-3666, hsa-miR-1260b,
hsa-miR-3606-3p, hsa-miR-520a-5p, hsa-miR-4471, hsa-miR-5680, hsa-miR-7107-5p, hsa-miR-4277, hsa-miR-4663, hsa-miR-6778-3p, hsa-miR-532-5p, hsa-miR-490-5p, hsa-miR-6848-5p, hsa-miR-181a-2-3p, hsa-miR-548ah-5p, hsa-miR-494-3p, hsa-miR-922, hsa-miR-4690-3p, hsa-miR-6794-5p, hsa-miR-197-5p, hsa-miR-92b-3p, hsa-miR-138-5p, hsa-miR-6773-3p, hsa-miR-6877-5p, hsa-miR-8055, hsa-miR-4477b, hsa-miR-125b-5p,
hsa-miR-877-3p, hsa-miR-3180-5p, hsa-miR-451a, hsa-miR-625-5p, hsa-miR-190a-3p, hsa-miR-3124-3p, hsa-miR-548z, hsa-miR-4751, hsa-miR-1908-5p, hsa-miR-3616-5p, hsa-miR-29a-3p, hsa-let-7a-5p, hsa-miR-541-5p, hsa-miR-519e-5p, hsa-miR-580-5p, hsa-miR-4659b-3p, hsa-miR-4508, hsa-miR-1299, hsa-miR-374a-5p, hsa-miR-7-5p, hsa-miR-4781-5p, hsa-miR-4286, hsa-miR-6797-5p, hsa-miR-3187-5p, hsa-miR-7154-3p,
hsa-miR-1295b-3p, hsa-miR-6749-3p, hsa-miR-548at-3p, hsa-miR-548t-3p, hsa-miR-5591-5p, hsa-miR-4483, hsa-miR-107, hsa-miR-1262, hsa-miR-4766-5p, hsa-miR-572, hsa-miR-4511, hsa-miR-6805-5p, hsa-miR-6852-5p, hsa-miR-503-5p, hsa-miR-548f-5p, hsa-miR-8064, hsa-miR-1827, hsa-miR-199a-3p, hsa-miR-5692b, hsa-let-7f-2-3p, hsa-miR-4283, hsa-miR-3934-3p, hsa-miR-3173-3p, hsa-miR-4458, hsa-miR-378i,
hsa-miR-8089, hsa-miR-4450, hsa-miR-374b-5p, hsa-miR-6824-3p, hsa-miR-29b-3p, hsa-miR-4667-5p, hsa-miR-549a-3p, hsa-miR-4731-3p, hsa-miR-3179, hsa-miR-6069, hsa-miR-1-5p, hsa-miR-495-5p, hsa-miR-296-5p, hsa-miR-648, hsa-miR-548ap-3p, hsa-miR-367-3p, hsa-miR-658, hsa-miR-330-3p, hsa-miR-4252, hsa-miR-6506-5p, hsa-miR-519d-3p, hsa-miR-6741-5p, hsa-miR-155-5p, hsa-miR-484, hsa-miR-3119,
hsa-miR-5010-5p, hsa-miR-7111-5p, hsa-miR-6871-5p, hsa-miR-500b-3p, hsa-miR-30a-5p, hsa-miR-301b-5p, hsa-miR-4735-5p, hsa-miR-6771-5p, hsa-miR-548g-5p, hsa-miR-219a-5p, hsa-miR-4693-5p, hsa-miR-32-3p, hsa-miR-584-3p, hsa-miR-4747-3p, hsa-miR-192-3p, hsa-miR-623, hsa-miR-1246, hsa-miR-1306-5p, hsa-miR-3937, hsa-miR-2467-3p, hsa-miR-6720-3p, hsa-miR-4476, hsa-miR-6867-5p, hsa-miR-1207-3p, hsa-miR-7154-5p,
hsa-miR-4718, hsa-miR-8082, hsa-miR-4672, hsa-miR-4722-3p, hsa-miR-4748, hsa-miR-4802-5p, hsa-miR-4279, hsa-miR-5008-5p
